Compound: SODIUM
Species: Homo sapiens
Database: DSigDB
Evidence: Therapeutic Target Database

Drug s (6):
MC4R, ANGPT1, TNFRSF4, CHRFAM7A, ANGPT2, CHRNA7

Agonist (3):
- CHRFAM7A (CHRNA7 (exons 5-10) and FAM7A (exons A-E) fusion)
- CHRNA7 (cholinergic receptor nicotinic alpha 7 subunit)
- MC4R (melanocortin 4 receptor)

Multitarget (2):
ANGPT2, ANGPT1

Inhibitor (2):
ANGPT1, ANGPT2

Antagonist (1):
- TNFRSF4 (TNF receptor superfamily member 4)
